Organism: Homo sapiens
Source: Harmonizome dataset HPO Gene-Disease Associations
Set type: phenotype
Association: gene-phenotype associations by mapping disease genes to disease phenotypes
Measurement: association by data aggregation

Genes (30):
- ROR2 (ROR family WNT receptor 2)
- SALL4 (spalt like transcription factor 4)
- EVC (EvC ciliary complex subunit 1)
- HOXA13 (homeobox A13)
- FBLN1 (fibulin 1)
- NOG (noggin)
- FNBP4 (formin binding protein 4)
- COL2A1 (collagen type II alpha 1 chain)
- ESCO2 (establishment of sister chromatid cohesion N-acetyltransferase 2)
- CHSY1 (chondroitin sulfate synthase 1)
- EVC2 (EvC ciliary complex subunit 2)
- BMPR1B (bone morphogenetic protein receptor type 1B)
- RBM8A (RNA binding motif protein 8A)
- POR (cytochrome p450 oxidoreductase)
- FGFR2 (fibroblast growth factor receptor 2)
- SULF1 (sulfatase 1)
- RECQL4 (RecQ like helicase 4)
- PITX1 (paired like homeodomain 1)
- SLCO5A1 (solute carrier organic anion transporter family member 5A1)
- LRP4 (LDL receptor related protein 4)
- FLNB (filamin B)
- GDF5 (growth differentiation factor 5)
- FGFR3 (fibroblast growth factor receptor 3)
- FLNA (filamin A)
- B3GALT6 (beta-1,3-galactosyltransferase 6)
- HOXD13 (homeobox D13)
- COL11A2 (collagen type XI alpha 2 chain)
- PAX3 (paired box 3)
- ATP7A (ATPase copper transporting alpha)
- SMOC1 (SPARC related modular calcium binding 1)

Gene set: carpal synostosis
Synostosis (bony fusion) involving one or more bones of the carpus (scaphoid, lunate, triquetrum, trapezium, trapezoid, capitate, hamate, pisiform). (Human Phenotype Ontology, HP_0009702)
Link: http://compbio.charite.de/hpoweb/showterm?id=HP:0009702
